microRNA set: mmu00620 Pyruvate metabolism
Species: Mus musculus
Database: miEAA, miRWalk Pathways mature

microRNAs (16):
- mmu-miR-124-3p
- mmu-miR-149-5p
- mmu-miR-181a-5p
- mmu-miR-19b-3p
- mmu-miR-23b-3p
- mmu-miR-24-3p
- mmu-miR-26a-5p
- mmu-miR-301b-3p
- mmu-miR-324-3p
- mmu-miR-34b-5p
- mmu-miR-362-5p
- mmu-miR-425-5p
- mmu-miR-743a-3p
- mmu-miR-758-3p
- mmu-miR-7b-5p
- mmu-miR-9-5p
